Organism: Homo sapiens
Source: CellMarker 2.0
Tissue: Pancreas
Condition: Pancreatic Ductal Adenocarcinoma

Marker genes (2):
- CD4 (CD4 molecule): experiment (PMID 33986743)
- SELL (selectin L): experiment (PMID 33986743)

Cell type: CD4+ T cell, Pancreas, Pancreatic Ductal Adenocarcinoma
Cell Ontology: CL:0000624
Papers: Identification, Validation, and Utilization of Immune Cells in Pancreatic Ductal Adenocarcinoma Based on Marker Genes. Frontiers in immunology 2021 (PMID 33986743)
